intracellular membraneless organelle
Rattus norvegicus, Gene Ontology annotations

Organized structure of distinctive morphology and function, not bounded by a lipid bilayer membrane and occurring within the cell. Includes ribosomes, the cytoskeleton and chromosomes.

Identifier: GO:0043232
Synonyms: intracellular non-membrane-bounded organelle; intracellular non-membrane-enclosed organelle
Parent terms: is a membraneless organelle; is a intracellular organelle
Child terms with annotated genes: kinetochore (147); chromosome (1468); nucleolus (2194); lipid droplet (114); centriole (161); aster (11); spindle (406); ribosome (540); cytoskeleton (2317); chromocenter (18); nuclear body (850); mitochondrial cloud (1); proteasome storage granule (2); ribonucleoprotein granule (783); mitochondrial nucleoid (48); contractile muscle fiber (265); deuterosome (4); synaptic ribbon (3); postsynaptic specialization, intracellular component (66); dynein axonemal particle (17); cytoplasmic lattice (5)
Aspect: cellular component
Further genes annotated only to more specific terms: 6804
Evidence codes: IDA direct assay; ISS sequence or structural similarity

Genes annotated directly (4):
- Zar1 (zygote arrest 1): is active in, ISS
- Sqstm1 (sequestosome 1): is active in, ISS
- Fxr1 (FMR1 autosomal homolog 1): is active in, ISS
- Wnk1 (WNK lysine deficient protein kinase 1): is active in, IDA PMID:36318922
